GTPase activity
Danio rerio, ZFIN single-gene phenotypes, by affected structure or process

Catalysis of the reaction: GTP + H2O = GDP + H+ + phosphate.

Identifier: GO:0003924
Parent terms: is a ribonucleoside triphosphate phosphatase activity
Aspect: molecular function

Genes whose perturbation gives this phenotype (2):
- prex1 (phosphatidylinositol-3,4,5-trisphosphate-dependent Rac exchange factor 1): (decreased process quality) WT + MO1-prex1 ZDB-PUB-120905-22
- rgs2 (regulator of G protein signaling 2): (decreased process quality) TU + MO1-rgs2 ZDB-PUB-161217-11
